# mir-193

Organism: Gallus gallus
Source: miEAA, miRBase Family precursor

microRNAs (2):
- gga-mir-193a
- gga-mir-193b
